outer dental epithelium
Homo sapiens, Harmonizome dataset TISSUES Text-mining Tissue Protein Expression Evidence Scores

External enamel epithelium, the cuboidal cells of the outer layer of the odontogenic organ of a developing tooth. (BRENDA Tissue and Enzyme Source Ontology, BTO_0003462)

Set type: tissue
Association: protein-tissue associations from automated text-mining of biomedical literature
Measurement: association by text-mining

Genes (69):
- AMBN (ameloblastin)
- PLXNB3 (plexin B3)
- CLSTN1 (calsyntenin 1)
- AMELX (amelogenin X-linked)
- FGF10 (fibroblast growth factor 10)
- AMELY (amelogenin Y-linked)
- PLXNC1 (plexin C1)
- PLXNB2 (plexin B2)
- MSX2 (msh homeobox 2)
- ENAM (enamelin)
- MTNR1A (melatonin receptor 1A)
- TRAF4 (TNF receptor associated factor 4)
- SHH (sonic hedgehog signaling molecule)
- NELL1 (neural EGFL like 1)
- MIR214 (microRNA 214)
- PTCH2 (patched 2)
- APLP1 (amyloid beta precursor like protein 1)
- RUNX3 (RUNX family transcription factor 3)
- PLXNA1 (plexin A1)
- NOTCH2NLA (notch 2 N-terminal like A)
- NOTCH2 (notch receptor 2)
- PLXNB1 (plexin B1)
- CLU (clusterin)
- RGMB (repulsive guidance molecule BMP co-receptor b)
- ATG12 (autophagy related 12)
- RUNX1 (RUNX family transcription factor 1)
- FHL2 (four and a half LIM domains 2)
- BCL11B (BCL11 transcription factor B)
- TRAF1 (TNF receptor associated factor 1)
- CD44 (CD44 molecule (IN blood group))
- PPA1 (inorganic pyrophosphatase 1)
- PDPN (podoplanin)
- BCAN (brevican)
- NCAN (neurocan)
- KRT15 (keratin 15)
- PTCH1 (patched 1)
- IFNGR1 (interferon gamma receptor 1)
- CSF3R (colony stimulating factor 3 receptor)
- ALPG (alkaline phosphatase, germ cell)
- ALPL (alkaline phosphatase, biomineralization associated)
- ALPP (alkaline phosphatase, placental)
- PITX2 (paired like homeodomain 2)
- TRAF3 (TNF receptor associated factor 3)
- NDUFA5 (NADH:ubiquinone oxidoreductase subunit A5)
- DNAH8 (dynein axonemal heavy chain 8)
- ATG7 (autophagy related 7)
- NGFR (nerve growth factor receptor)
- PDLIM7 (PDZ and LIM domain 7)
- AQP5 (aquaporin 5)
- BMP4 (bone morphogenetic protein 4)
- ATG5 (autophagy related 5)
- CALB2 (calbindin 2)
- RUNX2 (RUNX family transcription factor 2)
- CDH1 (cadherin 1)
- RDX (radixin)
- SP6 (Sp6 transcription factor)
- DSPP (dentin sialophosphoprotein)
- TRAF6 (TNF receptor associated factor 6)
- ACP3 (acid phosphatase 3)
- LAMB2 (laminin subunit beta 2)
- MSN (moesin)
- SDC1 (syndecan 1)
- NRP1 (neuropilin 1)
- BCHE (butyrylcholinesterase)
- VCAN (versican)
- CAST (calpastatin)
- SDF4 (stromal cell derived factor 4)
- AQP2 (aquaporin 2)
- SPARC (secreted protein acidic and cysteine rich)
